BL4650 (KIF22)
Homo sapiens, Harmonizome dataset NURSA Protein Complexes

Set type: protein complex
Association: protein-protein complex associations by identification of protein in complex recovered using IP-MS
Measurement: protein complex by immuno-precipitation followed by mass spectrometry

Genes (198):
ABCA13, ABCF1, ACACB, ACTG1, ACTG2, AGTPBP1, AJUBA, ALYREF, ANKFY1, ANKRD28, ANLN, ARHGEF11, ARHGEF2, ATR, ATRIP, BICD2, BPTF, C4B, CCAR2, CCT2, CCT4, CDC5L, CHAF1A, CHAF1B, CHD5,
CKAP5, CLASP2, CNN2, CNOT1, CNOT10, CYP24A1, CYP46A1, DCD, DDB1, DDX39A, DDX5, DHX9, DIAPH3, DIDO1, DNM2, DNM3, EBNA1BP2, EEF1A2, EEF1G, EIF2S1, EIF2S2, EIF2S3, EIF4A2, EIF4A3, ELOA,
EMID1, EPRS1, EXOSC6, FAM135A, FAM161A, FHL3, FLYWCH2, GALR3, GCN1, GEMIN4, GEMIN5, GTF2H1, GTF2H2, GTF2H4, GTF2I, GTPBP4, GUCY2F, HELLS, HNRNPK, HNRNPU, HSP90AB1, HSPA1B, HSPA1L, HSPA2, HSPA5,
HSPA6, HSPA8, HSPB1, ILF3, IRF2BP1, IRF2BP2, IRF2BPL, KIF11, KIF22, KIF23, KIF5C, KPNA1, LARS1, LMNA, LOC100128226, LUC7L2, MORN1, MRTO4, MSH2, MSH6, MTA2, MYBBP1A, MYH9, NAIP, NBEA,
NCOA6, NDRG1, NMNAT1, NOL7, NT5C1A, NUCLEOLIN, PARP9, PCBP2, POLR1A, POLR1B, POLR1C, POLR1E, POLR1F, POLR1G, POLR2E, PPCS, PPP6C, PPP6R1, PRPF19, PRR32, PSMC2, PSMD2, PUF60, RACGAP1, RASAL2,
RAVER1, RBBP4, RBBP7, RBM28, RBM39, RFC3, RFC4, RIF1, RPL10, RPL10A, RPL13, RPL13A, RPL15, RPL18, RPL19, RPL21, RPL29, RPL3, RPL3L, RPL4, RPL5, RPL6, RPL7, RPL7A, RPL8,
RPLP0, RPS2, RPS3, RPS4Y1, RPS4Y2, RPS6, RPS8, RRN3, RUVBL1, RUVBL2, SCAI, SEPTIN2, SEPTIN6, SEPTIN7, SEPTIN9, SKIL, SMAD7, SMARCE1, SMC4, SMN1, SNRPA1, SSB, ST8SIA2, TARDBP, TCOF1,
TGIF2, TIGD1, TOP2A, TRIM21, TRIM28, TRIP13, TUBA1C, TUBA3E, TUBA4A, TUBB, TUBB2A, TUBB4B, TUBB6, TUBB7P, TUSC1, U2AF1, U2AF2, UBA52, VIM, WRNIP1, YBX1, YBX3, ZNF787
